learning
Canis lupus familiaris, Gene Ontology annotations

Any process in an organism in which a relatively long-lasting adaptive behavioral change occurs as the result of experience.

Identifier: GO:0007612
Parent terms: is a learning or memory
Child terms with annotated genes: associative learning (17); nonassociative learning (2); motor learning (2); observational learning (4)
Aspect: biological process
Evidence codes: IBA biological aspect of ancestor; IEA electronic annotation

Genes annotated directly (3):
- CNTNAP2 (contactin associated protein 2): involved in, IBA; IEA
- NRXN2 (neurexin 2): involved in, IBA
- NRXN3 (neurexin 3): involved in, IBA

Genes annotated directly: involved in, IEA (11):
- STRA6 (signaling receptor and transporter of retinol STRA6)
- ATXN1L (ataxin 1 like)
- SYT11 (synaptotagmin 11)
- SLC8A3 (solute carrier family 8 member A3)
- SHANK2 (SH3 and multiple ankyrin repeat domains 2)
- CIC (capicua transcriptional repressor)
- SHANK3 (SH3 and multiple ankyrin repeat domains 3)
- CHRNB2 (cholinergic receptor nicotinic beta 2 subunit)
- ATAD1 (ATPase family AAA domain containing 1)
- ATXN1 (ataxin 1)
- NPAS4 (neuronal PAS domain protein 4)

Further genes annotated to more specific terms (18):
ADCY3 BRSK1 CHRD CLSTN2 DRD2 EN1 FOXB1 GPR88 HTT LGMN MAPK8IP2 NOG PLN RAPGEF3 SHANK1 SLC1A1 SYNPO TAFA2
